Organism: Homo sapiens
Source: Harmonizome dataset JASPAR Predicted Human Transcription Factor Targets 2025
Set type: transcription factor
Association: target gene-transcription factor associations predicted using known transcription factor binding site motifs
Measurement: association by computational motif search

Genes (2500):
H4C15, H3C7, SPATA17, TCEAL6, H2BC4, CLEC1B, TMEM225B, PTP4A1, ZIM3, ADH7, ZBTB10, BUB1B-PAK6, NPVF, OR5M1, PMEL, CP, DSPP, OR5D14, PCDHA2, PAX5, NMUR2, KRTAP2-2, GSTO1, TLR1, NMI,
CSF2RA, VPS53, ACVR1B, VAPB, KIAA0408, DUT, CDC73, IFNA16, BPNT1, CSNK2A2IP, CENPVL1, ASB4, MSTN, BCHE, PCDHGA5, RGS1, TRIM64, CDH19, CASD1, MS4A12, ST6GALNAC3, UFL1, MAGED1, STEAP2, IFNA10,
OR8H3, USP30, TRIM51G, GPATCH2, RGS21, CRYAB, NAGK, ACSL5, TTC21B, HVCN1, F9, NCKAP5, GALP, VTA1, SULT1C4, SH3BGRL2, ATXN1L, IFNA21, TOR1AIP1, IFNA7, SCN3A, PNISR, SERPINE3, HEPACAM2, KRTAP11-1,
CRIPTO3, CCR5AS, MAGOHB, PABIR3, TSHB, LINC02762, MAN2A2, OR4F29, OR4F21, OR4F16, SUPT20HL2, POU5F1B, SSR3, BTN3A3, BMPER, OR4B1, EPHB1, ASAH2, KRTAP2-3, EYS, CTNNB1, MRAS, MAGEA9, PNKD, OR4A15,
SH3RF2, PLRG1, ANKRD55, CNGB3, SPNS1, GRXCR2, DEFA4, NOX3, LPAR4, KCTD18, ZNF217, ASDURF, STARD5, CSN1S1, ARMCX5-GPRASP2, A1CF, ATP13A5, EIPR1, CD2, CEP15, OR8K5, OR5V1, ZNF674, TVP23C-CDRT4, VSNL1,
BRPF3, RAPGEF4, DBF4, ZC2HC1B, METAP2, PDE8B, MMP12, SDR42E2, SLC19A1, TJAP1, CFH, CYP7A1, LUM, RBAK-RBAKDN, PDE4D, PIK3CA, OR2F2, DEFB132, TANK, TAS2R19, SMIM9, BET1, TRMT9B, LMO3, FGG,
POLR1B, IFNA17, MYCT1, TLR6, ATP5PB, SH3BGRL, TUBB6, OR4F17, PLPP6, CUL1, KANK1, IFI16, CPNE1, KRTAP5-7, FOLR3, NUDT13, CCDC190, ATAD2, KLF17, SELE, FDCSP, DECR1, MBL2, OR10A7, TMEM207,
OR2L13, SLC71A1, GPRC6A, KLHL4, TAFA2, PEX5, NIPSNAP3A, CYP4A22, ZNF532, OR2A7, ICOS, CT83, GPR65, TMEM41B, FETUB, CUBN, CHTOP, JARID2, KCNRG, MYPN, PRRT1, H2AC11, PCDHB9, ABI3BP, S100A9,
HEATR1, UGT3A1, HEATR9, GIMAP6, RGS18, OR4P4, SMARCA2, STK24, ZNF3, FABP9, DUSP11, KRTAP9-6, TBP, GNPDA1, TTC23L, MYRIP, ANGPTL1, EEF1B2, NDUFS1, CLEC2A, SERPINA9, ABHD12B, AMY2B, ANTXR2, FBN2,
BAAT, TSPAN7, RIPOR2, ATAT1, GNAT3, PYDC5, OR4N4, OR4N4C, SPDYA, SEL1L, GUCY2F, SLC25A46, MRPL37, OPN3, TRIM23, OR2M3, PSKH2, FGB, EPCIP, NHLH2, TDRD3, NMBR, KLRC4, ZNG1E, SLCO1C1,
OR5B3, KRTAP9-8, OR5T3, DMRTA1, GAPT, ST18, SLC16A4, DNPEP, FMO4, OR2G6, RNASE3, VEPH1, SLITRK5, SEPTIN7, KDM2B, GATB, CPAMD8, OR5H2, TAS2R40, FMC1-LUC7L2, KRTAP19-1, PCDHA8, PTGER2, AASDHPPT, TAX1BP1,
STRIT1, SLITRK6, REXO2, TIFA, TMEM260, HADH, SEMG2, OPN1MW3, NUTM2G, FASTKD3, PCDHA10, ZMYND11, MYH8, TENT2, TLCD5, SLC13A1, OR11H7, CTSV, OR2T7, HLA-B, COMMD3-BMI1, STK31, EED, XIAP, GNAO1,
TPD52L3, BLOC1S4, S100PBP, HRNR, ABCB11, KCNJ1, JPT1, LY6S-AS1, CALM1, GFRAL, CHAC2, CD3E, MUC15, TRIP4, PCLAF, DORIP1, OR5AK2, CYLC1, GDI2, TRIM59, CTR9, BRDT, IFIT1B, ZNF705A, DEFB125,
KDM5D, GRM3, LACC1, CBLN2, HMGCS2, KRTAP13-1, SLCO1B1, OR2A5, MBTPS2, ANXA10, ZNF577, WWTR1, KRTAP9-4, HDAC8, TRUB1, CR2, POLG2, PTPRC, EVI2A, CCL23, PARP9, HOXB8, SERPINI2, GOLGA1, FAM204A,
SNURF, NCBP1, WTAP, TSTD2, HLA-DOA, FBXL15, SERPINB10, C1QTNF7, SNX12, NDNF, SPANXA2, PNLIPRP3, GLOD5, GLYAT, SOS1, OR5K4, ANGPTL7, LOC105378220, PTRH2, TMPRSS11A, RBMXL2, P2RY14, OR5AR1, TMT1A, LTV1,
TOX4, EXOSC9, CKMT1A, CKMT1B, PPP1R16B, FXR1, CCDC82, JRKL, REPIN1, FKBP7, SPICP3, SLC25A40, NUDT19, SPEF1, RORA, ZBED6, ZC3H11A, SYNPO2, SPON1, OR8H2, OR4K14, SUMO4, FGF12, GJB3, DMTF1,
RNASE7, CYP2E1, DNAH8, FAM162A, NDUFA5, STAT1, IFNA4, ARHGEF6, MAB21L1, RTP1, KRTAP5-11, GCC2, HEXB, FCRL1, SUGCT, OR2T33, OVCH2, ITM2C, KCMF1, EID1, S1PR1, IRGM, PPP4R4, RASL12, SPRY3,
GULP1, ARHGEF10, CXCL5, GLYATL3, CLDN18, IL3RA, INTS2, ZSWIM4, GC, EXOSC2, INMT, ZNF397, NXPE1, NCAPG, ANKRD12, MPG, H3-5, KLK14, AGFG1, ZNF233, OR4K13, CDK1, IFNG, EHBP1, KRT1,
ARID5B, KRTAP19-4, SUCO, VN1R1, UGT2B7, TET2, LSAMP, CXXC4, PHF8, CATSPERB, NDRG1, SPX, RPL27, DDX5, KLHL41, LRRK2, CEP63, CLVS1, TMEM258, FEN1, PHC3, ABCA6, CPA2, UBL7, SELENOV,
GLMN, CCDC43, CDC14A, PRKG2, SLC38A3, INSIG1, TGFB2, OR4D11, RPP30, KLRK1, MMP26, FAM174B, TPO, THBS1, ZPBP, THEM5, CLEC4G, SWT1, ICE1, SLC17A4, DNAJB11, DTHD1, DNAAF1, KRTAP9-2, POLR3G,
TGDS, ANKRD44, PTPMT1, KIFBP, HECTD2, FRMD6, EFCAB13, WASF2, OR2W1, CALCR, CFLAR, ZNF451, COLEC12, HMGCR, IL17F, PRIMPOL, LGMN, CAPZA2, TTF2, MRGPRX2, RGL4, GPNMB, EVI5, OR10J5, UQCRHL,
MBTPS1, MMP8, PRSS58, USP18, VIM, FAM47E-STBD1, TFAP4, FYB2, DDR1, BAZ2A, OCLN, DHRS7, SULF2, BICC1, MIS18BP1, ERLN, SLC22A1, TMEM272, PCNA, ADAMTS13, GALNT5, CCT2, EPG5, NT5C1B-RDH14, RADX,
STOML3, GPR45, CDKN1B, KIT, PITRM1, TMPRSS11D, AGO3, MAP1B, HSFX3, OR1R1, EHHADH, KCNJ8, OR5T2, POLR3E, KIF5A, TAAR6, SMIM8, WASH8P, UTP4, OR6C75, OR8J1, TLR7, TOP2A, MAGEA8, AGXT,
ERGIC2, FAM25G, RAD52, TOR3A, TINAG, JAM3, ZNF670, PCDHGB7, HTR3E, RSRC1, SAMD3, KCTD3, TMEM200A, WAS, ABCA9, MACIR, AGTR2, GSTA2, TSPAN6, STYK1, RHBDD1, NOX4, TTC36, MRPL30, IL26,
PPP3CA, OR5K2, PCDHA6, MYT1L, GBA3, ZFX, LARP7, THYN1, ACAD8, BHMT2, SP140, RAB9B, OR5A2, SNCAIP, EPC1, TFAP2D, SRD5A3, FSHB, FAM114A1, OR1L6, KRT20, SETD9, MROH9, KIF6, OR51M1,
DTNA, ADA2, CFAP300, TAS2R8, ENAM, FABP4, EXOC1, IKZF3, SPMIP2, HLA-DQB2, FBXL22, SPDYE18, DCLRE1B, LRP12, KANSL1, GARIN6, SCLT1, GNE, PDHA2, ZNF852, PCDHGA10, OR4A47, AMY1C, RFESD, PMPCB,
SPRR2E, NARS2, MRPL47, NDUFB5, TPD52L1, FAM114A2, MFAP3, OR5W2, IGSF23, CA3, SGK3, KRTAP5-2, ABCA10, RNASE2, GLRX5, NPIPB7, LHX9, MBD3L5, EIF3C, YPEL1, BRIP1, OR8U1, ATP6V0B, PDE6C, MCMDC2,
MMAA, CLEC4E, COL28A1, UBAP1L, GCG, PPIAP39, TMEM165, PTHLH, KLRC4-KLRK1, RTP5, OR6P1, HIGD1B, CFAP47, MARCKS, MRNIP, TRIM26, ACOD1, LYPLAL1, CD83, ITGBL1, MAP4K2, LSM6, ZNF550, PRR23D2, CEP55,
NIPAL3, ALPK1, OR56A5, DUS4L, OR4C6, OR6C3, PLN, PRNP, LIPI, CD84, CMTM3, PBLD, OPRM1, TIGAR, OR12D1, GLYATL1, HSF2, MGST1, KRTAP20-2, ABLIM3, CAPNS1, COBLL1, PSMA7, LIX1, GFI1B,
RAB26, LTBP1, MAZ, CYYR1, MRPL10, LRRC46, LRRC4C, TMEM94, AKR1C1, ABCB1, OR2L3, RAB27B, PPIAL4E, TM9SF4, PCSK2, ZNF483, ZNF391, OR14C36, OR6K3, FGFBP2, OR2M2, IMMP2L, FHIP2B, PDE7B, OR4N2,
TMPO, DGKB, HLF, SEMA3C, ZNF883, PREX2, GSTM5, MMP7, IDS, SLC9B2, LDLR, ARHGAP15, PSMB6, TRIQK, HYLS1, ASNS, TBC1D3I, DDX59-AS1, TAS2R20, CD69, KRTAP4-6, MAT2B, ASB17, RHOJ, ANKUB1,
TYW5, PPDPFL, LYPD5, FIS1, HEATR6, ZNF283, CILK1, KRTAP10-7, OR2T6, TMPRSS11F, CCDC149, FKBP1C, ATP7A, PGK1, ADD3, UBE2B, CDKL3, KBTBD3, SMIM30, TLL1, GPHN, USP20, FCRL4, AGR2, SLAMF7,
C1QTNF9B, FAM234B, BMP2, CPE, SPATA46, KRTAP3-3, HINFP, GTF2I, CRB1, GJA9, ALG10B, GUCY2C, SCN2A, GPR63, MIER3, SLC9C1, KRABD4, OR13C4, ASB14, MICAL1, NPRL3, OR2AK2, TMEM52B, SPANXB1, CA9,
NMRAL1, RDM1, FAM177B, MEF2C, PRICKLE1, OR7G1, ST3GAL3, LAMB4, MAN1C1, KLRF1, TOGARAM2, ZFP42, KIR2DS2, ZNF610, NSRP1, SOCS2, CD300LD, LANCL3, UTRN, ARL6IP5, RPS15A, KCNJ13, ATP6V1G1, KRTAP9-7, ZNF488,
RAI14, TMC3, RAD23B, OR4L1, H2AL3, SULF1, SUFU, PKHD1, EBLN1, IL2RA, INF2, DCTN6, FAM156A, TNKS2, EXTL3, FPGT-TNNI3K, PCDHGB2, TRIM77, OR2L5, PSMD1, LXN, MPZ, TAFA1, IL24, MED20,
RBM12B, TM4SF1, GSTCD, KCNMB3, LIFR, OMD, DNAAF3, FGA, RND3, NPNT, NCAM1, ZNF484, PRPS1L1, MCUB, WBP2, COL17A1, TNIP3, MIGA1, MAGEH1, PLCD4, EIF3B, SNX8, XCL1, ACACB, CPB2,
TBC1D22A, ABHD5, TCP11X2, BRS3, SELPLG, DYNC1I2, PPIB, ZNF212, OR13F1, TSLP, B3GLCT, TRIM24, VSIG4, SRP14, KLHL9, SNAI2, TMEM128, REG4, STMN2, UBE2Z, PLEKHG1, SLF1, CDC42SE2, FAM237B, BROX,
H2AC20, POPDC2, ADRM1, KCNK10, HSD17B13, SAP30, AKNA, AIFM2, TSPAN19, DSCAM, ETV1, LRRIQ1, CCL13, CDRT15L2, ZNF19, TRAPPC3L, IFNW1, TCN1, IGFL4, LAIR2, DCSTAMP, KRT33B, TCEAL1, PSMA5, ECM2,
DRC2, MMS22L, IFTAP, GDAP2, WDR3, WBP2NL, GCA, RNF19A, CEACAM21, SF3B4, HEATR5B, CUL4A, SPDL1, OOSP1, PDSS2, MAP9, KLF6, CCDC125, PAK4, IRF1, FBXO45, HLA-DOB, IGSF1, TRIM6-TRIM34, IFT54,
SCGB1C2, MSMO1, GUCA1ANB-GUCA1A, SIAH3, OR11G2, ZNF793, CCR3, MAP3K19, KLHL8, POSTN, HINT3, TRPM3, OR51I1, ELAC1, ASB9, TSACC, TM2D3, PPY, ACKR1, COMMD10, CERCAM, RHPN1, SCN1A, CREBZF, CYP3A7-CYP3A51P,
MAPK8, VAMP4, PDIK1L, THBS2, NGLY1, RRH, FILIP1, SMIM19, DNAH6, DNALI1, SPAG6, TAAR1, POP7, CAPN7, METTL17, C2CD4A, TCP11L1, CD53, BMX, PRORP, SLFN12, LRRN3, KCNK2, TGM1, GID4,
NUDCD1, ATPAF2, OR1D2, DIPK1A, CD99, MASTL, COLEC11, SNRPB, TCIM, OR4K1, DNTT, EIF2D, CEACAM6, CSAG2, ERCC4, DPEP2, ZNF737, GBP6, KCNE2, OAT, PIKFYVE, DLX4, STAU2, SPAG8, OR52K1,
DEUP1, IL9R, SCGB1A1, SLC16A9, H3-3A, P2RX3, HADHB, MXRA8, GLB1L3, TMEM98, ARRDC2, ABCA8, MAML3, REEP3, GHRL, SUZ12, YIPF4, TCEANC2, LHFPL5, ZNF518A, RICTOR, BIK, KIF14, IMPG1, PRKAR2B,
UNC119B, DDX3X, AP1AR, MC3R, WFDC11, TCHHL1, FDFT1, ADAM28, ANXA1, SPACA1, ZSCAN5A, GKN2, HOXC12, NUP133, DRC8, ADARB1, NT5M, PCDHA5, TKFC, DEF8, CDKAL1, LRRTM4, PERP, BPIFB4, MED23,
ENPP3, TOPBP1, OR1L8, GPM6A, NOTCH2, AMPD2, TIMM9, KIAA0586, FIRRM, FYCO1, SPRR1B, B4GALT3, CXCL8, ACMSD, ASF1A, SIN3B, SMIM31, WWOX, MS4A2, APELA, SPANXN4, SLC30A10, FTSJ1, ENTHD1, BASP1,
MPV17, RSAD2, AARS2, SERTAD4, IDO2, TMPRSS15, STX7, HERC2, STEAP1, TRNP1, DLC1, MSR1, DEFB115, TRIM44, OR5B12, MTF2, TERB2, KCNN4, CLRN1, OR5M11, TMEM14B, RHBDL2, ADRA1A, OR8A1, PLA2G2A,
TCEANC, MRO, STX19, USP45, CWC27, OR2D3, ZNF710, SPATA16, STEEP1, TRIM39, BPIFB1, CITED2, KRTAP9-9, KRTAP9-3, XPO7, ZDHHC2, MOB4, GLT1D1, CARD6, UBE3C, ARL14EP, KLRC2, FLAD1, SLCO1B3-SLCO1B7, OPALIN,
STAB2, PLXDC2, ZFHX4, SLCO1A2, ARHGAP12, BSCL2, PLIN2, PPP1R42, H2BC15, MRPL49, CFC1B, FAU, PLAC8, FBXL4, OR51L1, PECAM1, GLRX2, DDX39B, OR10J1, OBI1, NUMB, DNASE2B, OCRL, HLA-DRB5, TMEM62,
FGF10, OVOL2, ARHGAP28, SMARCAD1, NLGN4X, TNPO1, STPG2, KCND3, DUT-AS1, CD36, OR5M3, UBN1, YIPF6, DHX40, UBQLN2, RAPGEFL1, MPP4, ARL6, C1S, S100A13, RPS27L, RIMKLB, PCDHB7, BTC, CDV3,
PHAX, HSPA4L, NOX1, APPBP2, MAPRE2, LCA5, ZAR1, CALCRL, TMEM107, PNLDC1, DEGS1, RAB14, GNRH2, HLA-DQA1, HIPK1, OR4C5, FNDC3B, KISS1, CCDC50, MYCBP2, EHF, ITLN1, RTN4IP1, C3, H2AC4,
SLC16A11, BCAS1, CD47, PNPLA7, ATAD1, DHTKD1, NDUFV1, DNAJC16, RFX3, EPN2, ZBTB40, CASP9, TRPS1, CDX4, SRPX2, TXLNB, KRTAP1-5, NIPAL2, SNX13, FOXG1, APOL5, CRCT1, COPRS, PAICS, SEMA3A,
SLC2A12, KRTAP10-11, SULT1E1, VANGL1, CMSS1, TAS2R16, RXFP1, SVIP, OR12D2, ZMAT4, AKAP6, KIAA0232, PPP2R5B, CNOT2, NUPR1, TIGD2, RPE65, MTFMT, FAM13A, SIAH1, OR10G7, OR5D18, FBXW10, OSGEP, CENPN,
H4C7, SLC11A1, OR3A2, OGFOD2, CBL, MAGED2, RNF43, UGT2B28, TUBGCP5, SLC61A1, TMEM209, PHC1, CCDC198, KRTAP20-3, MYL1, FMN1, CABCOCO1, PATL2, B2M, NUSAP1, IZUMO1, TCEAL4, PFKM, POLR3F, UGT2A1,
IFT88, MAGED4, MYLK4, ARHGEF26, FAM186A, GPHB5, DPH5, PIK3C2G, CC2D2B, TYRO3, CYP4Z1, FAM3B, RB1CC1, PHOX2B, NRP2, GHR, ZBTB38, OTOL1, PLXNA4, RCOR3, ATP13A1, OR10X1, AARD, CRYGS, B3GALT2,
OR10AG1, OR2H2, SMIM10, ARHGAP11A, CARD8, AGPAT5, EXT1, TCTN2, IFNA1, OR5H1, SLC17A8, MRLN, NAE1, SYTL5, GALNT3, TRIB3, TTLL3, DIRAS3, CRISP3, ITGA1, PELO, LRRC28, WDR75, OR4E2, FCGR1A,
LCE1C, PLEKHG7, TMEM236, SMARCC1, TSC22D2, PDCD6IP, PLIN1, SCYGR8, EIF4EBP3, NRM, NCK2, SPINK13, GRAMD2B, NOX5, OR5H6, CALHM4, VRK1, TRIM16, ANO5, ENO4, PACRG, DDX49, PDE1A, LEKR1, KLRD1,
NPIPB8, DUS2, SOCS5, SMR3B, SCN8A, THEMIS, FCRL5, TYRP1, CSRP3, NTS, NECTIN3, KRT10, ZNF613, SPRR2D, PCDHA11, EXOC6, CD4, PHRF1, ZNF331, PKIA, NSUN3, GXYLT1, ZGRF1, ZBTB20, ZNF136,
WDR36, SPANXN1, FEM1C, IL17RD, CROCC, TFEC, DNAJC25, EIF1AY, DNAJC25-GNG10, AKR1C4, DRC7, AGPS, PPIAL4A, PPIAL4C, DIPK1B, CDH11, PRKD1, AGPAT4, SGPP2, FIG4, CHMP2B, TRIM22, ASCL3, ALDH8A1, LCOR,
MRPS30, ABCB4, SGMS2, TRIM55, RDH16, LCE1D, BZW1, UGT2B11, RBM47, TAGLN3, TMEM141, OR8J3, ANKRD49, CASP2, GZMA, MRE11, CALU, RPAIN, HELB, OR2T12, HOMEZ, IL17D, GPA33, C1D, OR10A5,
CSTPP1, OR7A5, PPRC1, OR7C1, OR1J4, HGS, PPP1R9A, CDY1, CDY2A, ITFG1, LACTB2, TMEM50A, ANKRD37, TMPRSS13, ZNF567, ANKRD45, ZNF614, MT1HL1, RSRP1, KAT14, CCNP, MECR, NMS, OR13C8, APEX1,
MAPKAP1, MS4A3, CCNI2, EIF2S3B, RUBCN, FCRLB, NREP, HTN3, OR2T35, SERPINB5, NAALAD2, OR7D4, NUTM2F, LRCH1, MGAT4C, TLR10, SCG2, CRADD, SIPA1L2, NRROS, PIGX, TAF13, CDC37L1, PELI3, RAB29,
SCML4, GPD1L, PPT2, TREML2, SLC39A6, CCPG1, PIERCE2, TYMS, AGAP9, OR8H1, NUTM2B, NUTM2A, ACADM, AOAH, GSTA1, TTBK1, CSNK2B, NXPE4, ADAM18, RBPJL, ZNF546, CCDC186, NDUFAB1, LRRC49, TMEM135,
NIM1K, ERC1, MARVELD2, YIF1B, ZNF24, UGT2B15, MYH15, CD300LG, IHO1, MNDA, PEX19, LYAR, OR7E24, TOMM20L, CHRNA1, SATL1, ARHGAP29, ADAM20, HMGN3, ZNF711, VPS41, ZSWIM8, APOBEC1, MRGPRX1, VAMP8,
CFAP20, GGCX, ECT2L, YPEL5, SPTLC3, ZBBX, POTEB, NPIPB11, PHF20L1, MST1R, RIPK2, F2RL2, RXFP2, CCDC181, HLA-DRB1, RESF1, BPY2C, KIR3DL1, SFTPA2, WASHC3, TGM3, TTPAL, MYC, LELP1, USP53,
DDIAS, SPRYD3, ARHGAP11A-SCG5, CHRNA6, XRCC4, CEP295NL, LYZ, NUP107, STK35, TNFSF15, IFNA13, MAIP1, DTX1, BSPRY, OR1A1, GRINA, ERICH3, OR10G8, ZNF551, PABPC5, RNF150, CDC7, ABCE1, CDK8, SLC1A4,
C1QBP, CDH18, ERICH2, COPG1, PDS5B, PPP1R3A, LUC7L2, SLFNL1, RBM46, ALKBH8, DCAF8, PCDHGB6, FAM81B, RAB12, SLC1A7, PHF13, A4GNT, DDX53, CHUK, OR4Q2, KDM4F, GJB1, CRTAP, RPS6KC1, PDPK1,
POM121, PRKRIP1, CRNKL1, FAM170B, CNTN5, OTOP3, MECP2, LLPH, CXCR1, TMEM182, SLC10A4, PPP1R15A, CCDC14, SLC67A2, TMEM51, BDH1, CCDC54, SEMA6D, PALM, STARD6, OR5D3, KRTAP19-5, SLC45A2, MT1B, ADH6,
PRSS35, ESS2, RASGRP1, MCF2, HERPUD2, CLDN10, CTAGE8, CTAGE15, CAV1, APOL3, ZNF564, ANKRD18A, SUMF1, SLC5A2, SEC23A, IFNA6, CCNT1, CPA4, ACTBL2, XXYLT1, IRF2-DT, VPS13A, IPMK, MUC19, RASSF3,
RBM7, PCDHB4, ODAM, ACKR4, BARD1, KLHL20, CHPT1, TNK1, EQTN, RTCA, GAPDHS, RHCE, CCDC81, SLC71A2, ORAI1, AASDH, MTR, CCL19, RNF138, PWWP3A, GPR82, LARS1, KRTAP20-4, FGFBP1, DOK1,
OLR1, OR4C13, TRAK2, ROBO2, CHST7, GLRB, BDP1, STIM2, CDK14, EYA1, LGSN, SRFBP1, TRIML1, COL5A2, OR6C74, SNX10, SMIM10L2B, KLF11, LUZP2, KIR2DS4, CD5, KCNC2, ETV4, LRR1, COMMD3,
AGAP6, PAGE2, RALGAPA1, JCAD, CPA6, OR5H15, IFI44, OR8B12, RNF207, KBTBD12, ZNF366, GTPBP8, NBPF12, ARL2, CDRT4, DEPTOR, SYNPR, BMERB1, GOLGA8B, RPS3, RPL4, DHRS9, CRYGA, SLC35G3, OR5B2,
P2RY13, CIRBP, CD19, SCGB1D2, CLASP1, ZZZ3, POLD1, SUOX, ZNF268, ACOX3, SPATA32, TMEM45A, CASR, CD1C, TAS1R1, PAGE2B, NT5E, MLANA, SNRNP48, ABHD2, UBN2, NIPAL1, MS4A10, UST, WDR41,
KLF8, ZSCAN16, OR5H14, RUNDC3B, PATE2, SSU72L3, SSU72L5, PARD3, METTL22, COASY, KRT222, TIPARP, CFI, MELK, OR11H1, OR11H12, LAMB3, XRCC1, USO1, DCAF8L2, LAMP5, ZNF562, FNDC3A, GIMAP2, SLC35A1,
DNAAF4, OR14J1, CENPQ, PLP1, NDUFS4, MMUT, PLPPR2, CRISP1, ZNF333, CDA, FBXO48, NEIL2, FBXO40, SLC7A9, OR5AN1, NPIPB3, NPIPB4, SMIM36, SLC22A9, PCDHB16, ELP4, IMMP1L, TEDC2, MAGEB5, LDAF1,
MYOM1, TRAPPC1, CNTROB, GSG1, SYCP2L, CHURC1-FNTB, MYH4, SP140L, RNF128, MEF2A, CCDC127, CEBPZOS, PLPPR5, HCAR3, CLCN3, PAX9, NXPE2, CIBAR1, FSD1, SLC9A9, KRR1, ATRIP, XPOT, LEAP2, SPEM1,
ERCC8, NDUFAF2, MAPK6, SPPL2A, MTUS1, CCR5, JPH2, CAMSAP3, ITGA6, FSD2, TXNL4A, OMA1, TNFAIP2, HIGD2A, KCTD11, ANO6, TRMO, LARP1B, NOS1AP, PARK7, MSRB2, PLPPR3, TRIM51, FGF13, TRAM1L1,
OSMR, TSHZ2, APOA2, ZNF502, OVGP1, TAB2, MIA, RMND5B, SF3B1, TMLHE, WASHC4, TMX4, HSFY2, ATP8A1, NBPF19, NAB1, PCDHA9, USP7, DEPP1, MDFIC2, PLEKHN1, ATRX, SERPINB11, PIK3R4, SPINT4,
SESN2, ST8SIA1, NEMF, CPSF6, GPR137B, PCDHB10, RAP1B, PSMD14, TRPC5OS, SERPINA2, IL10RB, PNRC1, TMEM14C, CDKN2C, FCRL6, BPY2B, DYNC2LI1, BPY2, N4BP2, SRY, MTMR2, HSDL1, RAC2, CNOT10, CLDN2,
EEF2, TRIM54, HSPB3, OR51B6, PI3, GRB7, KIFC1, TPCN2, CASP10, NCSTN, COPA, OR2T5, ZNG1F, DNAJC15, SLC8A1, FAM161A, CCAR1, EDA, BDNF, UBE2U, CA5B, RANBP17, MTUS2, TUBGCP3, RAB6D,
PYHIN1, RNASEH2B, NMNAT2, CCDC148, NELL2, TMEM244, MEP1B, ARHGEF33, DNASE1L3, HHIP, CDYL, ZNF138, OR5L1, CFAP20DC, CDH15, ARNT2, RNF148, PSEN2, FASLG, KCNK16, CENPO, PTRHD1, BHLHE22, KRTDAP, SNTN,
UNC5C, GABRR3, UXT, OR5AU1, DEFB116, SS18L2, NKTR, H2BC21, ARHGEF7, GALR1, TGFBRAP1, SART1, RASA2, OR2M4, RPS20, GPR21, PRKG1, EIF5AL1, PMEPA1, TAS2R4, PCDHB12, RNF20, PGAP4, TAAR2, JAK2,
HOXD11, METTL14, AK9, EIF3F, NR2F1, MBD3L2, ATP11A, CCNB1IP1, CLNS1A, PCDHB14, FAM124A, OR6C2, NSF, SSX2B, GPR150, FAM209A, LCE5A, SPAG11B, BCAS2, LPL, DSG4, CSRP1, IMPG2, TRO, VCY1B,
PLA2G4B, NFIL3, PCDHGA2, EVC, ANKRD22, LDB2, NAA50, OR9A2, DEFB113, ATP6V1A, KLHL29, FAM168B, LYG2, TMEM108, TIMM50, GSTM1, SBK3, HOXA6, CTSS, RPL38, APLF, ZIC1, PSMB1, WDR74, CASC3,
TTC5, CCNT2, FKBP3, KDM4D, CWC15, FBXW8, CASP5, CD200, ZMYND8, KPRP, DYTN, CHRFAM7A, MID2, DPY19L3, OR51I2, SRPRB, ADRA2B, TBC1D13, TMEM71, DGCR6L, SCG3, TXNDC12, KIF27, OR4C12, SPAG5,
GAN, PFKFB2, PCDHB11, MPEG1, DISC1, MMP9, CRIPT, LMOD3, ZCCHC9, ASIC2, LRRC37A3, GGPS1, EVC2, TBC1D7, EIF3CL, KCNS2, KRT85, IFT172, TMEM176B, F13B, SUPT20HL1, UQCRC2, ALS2, ZNF200, GJA1,
HIKESHI, SPMIP7, OR9G9, HTATSF1, HPGDS, BORA, MZT1, DNA2, COL22A1, ABCD3, MED12L, CHGA, SETDB1, STON1-GTF2A1L, ZNF644, LRGUK, KPNA2, BLTP1, MAT1A, SKAP1, NAPEPLD, GOLGA6D, GOLGA6B, PCDHGB5, FUT8,
PPP1R12B, OIT3, LYG1, AMELX, TIA1, H2AJ, LHCGR, SCYGR3, FGL2, EMB, TTYH1, IP6K2, HTR1A, SH3BP5L, SLC2A2, RRP12, OR1A2, TRIM15, PGAM4, SCPEP1, CHL1, CHML, OR2M5, B3GNT2, MRPL58,
IL33R, IL18R1, H2AC6, KRTAP19-6, HTR2A, CARD16, CCDC86, ZNF589, POU2AF2, LNX2, NCAN, FAM117B, OR2B2, PTOV1, STING1, ZBTB3, ZNF621, FLRT3, RCE1, TMEM212, GBP7, GPR146, UBE2D1, GOLGA8S, GOLGA8F,
SPACA3, ADAM10, STAG2, RPL37, STAC, TEX30, ADAMDEC1, TTK, CEP44, STRC, GZF1, TOM1, OR52B2, RAB18, CAPZA3, AQP9, KRTAP21-2, MED31, ANGPTL3, MAGEC3, PLCZ1, MINDY1, PRUNE1, PCDHA3, CXCL11,
OXSM, SPINT2, PIP4P2, SLC36A3, CLCN5, ARAF, SUMF2, MARCO, KIF20B, FASTKD4, TES, TAS2R30, ERI3, CREB3L4, CARMIL1, DIDO1, DOK2, CRISPLD1, MUSK, CA7, EXO5, USP17L10, ST20-MTHFS, RRM2, MMP10,
FSBP, CYP2D7, SESN1, HAS3, CEP57L1, ZNF473, UTS2, MYOZ1, ABHD4, TBCC, OR2D2, PRKACB, FUZ, OR13A1, AFF1, RASSF8, POC5, ZNF560, AIG1, STATH, ODAD2, OR8U3, DAAM1, SLC6A13, GPATCH11,
RNF141, TIRAP, ALG1L2, SPIN2A, PCDHGA12, TAS2R3, ZMYND15, EIF4E, OR4D2, NBPF1, PM20D1, GLRA1, GNAZ, XDH, ANGPT2, SERTM2, TPGS1, CAPN12, SHLD2, ZNF396, DNAJC12, H3-4, CD1E, ZDHHC5, OSTC,
DPT, RTKN2, OR1S1, GLMP, HNRNPA3, ERICH6B, MCTP2, NUDT15, SUCLA2, LIN7C, SLC22A12, SLC17A3, GPAT2, SLC43A3, MRFAP1L2, DDRGK1, P2RY12, NPBWR1, KRTAP4-5, HBD, DEGS2, ZNF782, OR4C15, RNLS, PAQR3,
CLU, MINDY3, CYP8B1, FRG2B, ZNF154, FRG2, PAPOLG, OR52E8, CORO7-PAM16, OR56A1, FUT4, OR11H4, POLR2K, PIWIL4, TMOD1, ANKS4B, MKRN3, EFCAB7, LRRFIP2, OSTF1, NMRK1, OCM2, GLRA2, NOL6, CD163,
DNAJC5B, PCDHA7, GLYCTK, OR4F6, LMNTD1, KIAA0040, RFPL4A, YY1, ZNF800, IFITM3, RPS6KA6, BYSL, BNIP1, LSM14A, COL3A1, TBC1D19, SDC2, PIN4, MAGEA2B, PLXDC1, PCSK9, CAMK2B, ZWINT, PXDNL, ARMC8,
TBC1D17, PHYHD1, PRR15, WIPF2, YJU2B, MMP25, ASB18, LINC02560, FLNB, BBS10, FAM13B, KRTAP12-3, GUF1, OR52E2, IFNA14, STK32A, ZBED2, VGLL1, PTGES2, TRIM64B, ZNF23, IQCN, COX4I1, IFT122, TBC1D8,
CNOT11, PCDH10, BRINP2, ATXN7L1, PDE6H, COL4A2, MYCBP, HRCT1, DNAH17, DEFB109B, KRTAP29-1, C5AR2, IGSF11, RBBP9, TEX55, COPS3, R3HCC1L, NUDT11, PHB2, CCKAR, ZBTB35, LCA5L, ZNF765, XCL2, ZCCHC13,
UBE2W, TUBB8, ARFGAP2, MTFR1, TMC1, CIITA, LY96, TMEM117, TECPR1, ASB11, RTL3, CTSA, TEX12, CYSLTR2, ATIC, ZNF492, BDKRB2, TUBB, GPR31, UBC, PRAMEF18, RAB40AL, NEK6, PDGFD, LPO,
LRRC63, SCARB2, SPSB4, ARHGAP4, HSPA9, HAO1, H3Y2, GTF2H1, HCRT, GPR18, CAMK1G, PARP16, TCHP, KRTAP27-1, PYDC1, HPS5, OR4A16, OR9A4, THSD4, PGAP1, DMXL1, KCTD13, CRTAM, NAALADL2, POU1F1,
EBF1, AHSA1, PARP11, TIMM21, ADGRF1, LOXL2, MED25, AWAT2, SQOR, ANTXR1, LDLRAD4, TNFAIP1, WDR89, SOX4, IFT20, CCDC18, TEK, DUSP5, IFRD1, PXMP2, SIRT4, GJB5, GNL3, LCE1B, OTUD5

Gene list: FOXP4
forkhead box P4. This gene belongs to subfamily P of the forkhead box (FOX) transcription factor family. Forkhead box transcription factors play important roles in the regulation of tissue- and cell type-specific gene transcription during both development and adulthood. Many members of the forkhead box gene family, including members of subfamily P, have roles in mammalian oncogenesis. This gene may play a role in the development of tumors of the kidney and larynx. Alternative splicing of this gene produces multiple transcript variants, some encoding different isoforms. [provided by RefSeq, Jul 2008] (NCBI Entrez Gene Database, 116113)
Link: https://ncbi.nlm.nih.gov/gene/116113
